Brown-Vialetto-Van laere syndrome
Homo sapiens, Enrichr library Rare Diseases AutoRIF ARCHS4 Predictions

Set type: genes associated with a disease
Resource: https://amp.pharm.mssm.edu/geneshot/

Genes (200):
ABCA2, ABR, ACAP3, ADAM11, ADGRB2, ADGRL1, AKT1, ANAPC2, AP1B1, APBB1, APLP1, ARF1, ARF3, ARHGAP39, ATG2A, ATN1, ATP1A3, ATP6AP1, ATP6V0A1, ATP6V0C, ATXN7L3, BAG6, BRF1, BRSK1, BSN,
BTBD2, CALM3, CAMKK2, CAMSAP3, CAMTA2, CAPN1, CDK5R2, CELF3, CEP170B, CHMP1A, CIC, CLCN7, CLPTM1, CLSTN3, CPSF1, CRIP2, DCTN1, DENND4B, DGCR2, DGKZ, DLG4, DNAJB2, DNAJC5, DNM2, DUS1L,
DUSP8, DYNLL2, EEF1A2, EPN1, EXOC7, FAAP100, FAM219A, FBRS, FBXL19, FBXO41, GAA, GAK, GAS7, GDI1, GIT1, GNB1, GNB2, GPAA1, GRINA, GSK3A, HDAC5, HECTD4, HID1, HIP1R, IDS,
INTS1, ITPK1, KCNC3, KIAA0513, KIF1A, KIF3C, KLC1, KLC2, LMTK2, LMTK3, LRWD1, MAN1B1, MAPK8IP1, MAPK8IP3, MAPRE3, MED25, MGAT4B, MGRN1, MINK1, MMP15, MROH1, MYL7, NCDN, NCOR2, NEURL4,
NISCH, NPEPL1, PACS1, PCNX3, PCSK1N, PI4KA, PIGQ, PITPNM1, PITPNM2, PLPPR2, PLXNB2, PPFIA3, PPP1R13B, PPP1R16A, PPP3R1, PPP6R1, PPP6R2, PRKCZ, PRR12, PRRC2A, PTPA, PTPN23, PYGB, RAB11B, RAB11FIP4,
RAB3A, RALGDS, RAP1GAP2, RASGRF1, REXO1, RHOBTB2, RIMS3, RNF187, RNF40, RPS6KA4, RUNDC3A, RUSF1, SACK1H, SBF1, SCAF1, SCAMP5, SCAP, SCRIB, SEC16A, SEPTIN5, SEZ6L2, SGSM2, SH2B1, SH3GLB2, SIN3B,
SLC12A9, SLC22A17, SLC25A22, SLC27A4, SLC38A10, SLC4A2, SLC6A17, SMG5, SPRYD3, SPTAN1, SREBF1, SREBF2, SSH3, STMN3, STRN4, STX1A, STXBP1, SYMPK, SYP, SYT7, TAOK2, TBC1D10B, TBC1D9B, TIAM1, TMEM127,
TMEM129, TMEM132A, TMEM179, TMEM184B, TMEM259, TNK2, TNRC18, TOLLIP, TOM1L2, TRAF7, TRAPPC9, TSC2, UBA1, ULK1, UNC13A, UPF1, USF2, USP19, VPS26B, WBP2, ZER1, ZFYVE27, ZMIZ2, ZNF629, ZSWIM8
